microRNA: hsa-miR-520a-3p
Species: Homo sapiens
Database: ENCORI (starBase), predicted sites supported by Argonaute CLIP-seq

Targets (2036):
OTUD4, PDGFRA, LARP1, PPP2CA, BICD2, GUCY1A1, MRPL19, GDF11, TRIP10, CCDC14, DNAJA2, INTS6L, ATP2B4, TANC2, NSD3, MECP2, RGS4, SPOCK3, INHBE, CRCP, AHR, EDEM1, EPS8, NR2C2, SKI,
TBC1D2B, ADD1, ATG12, TXNDC12, CABLES1, ZHX2, GIT2, GCNT3, GOSR1, PTPA, ZNF714, SNX25, CSGALNACT1, RAB11FIP1, CYP26B1, MTPAP, UBE2W, BTBD7, FBXO31, CCDC47, PRPF40A, CAMTA1, DICER1, KATNAL1, RACGAP1,
MPZL1, CENPN, EIF3M, MTMR3, GNL3L, FOXK2, CAPZA1, PALLD, ATRN, SRSF8, RPL36A-HNRNPH2, MTMR4, UQCC6, AC099811.2, LIF, ITPKB, ACVR2B, MATCAP2, IKZF2, RLIM, KIF14, RRM2, RSRC2, FBH1, AC073612.1,
BFAR, RRP1B, SC5D, TASOR, CAPNS1, EPHB4, RSBN1L, MYO5C, ZNF250, TLE4, C5, NPC2, MAT2A, SLC16A6, PAFAH1B2, TM2D2, HEG1, ANO6, ATP8B1, ARFGEF2, SLC36A1, RNF141, CTSS, AZIN1, TMX3,
LASP1, USP16, ARL4C, MEX3D, TIMM17A, SEPTIN9, SAMD12, MYL12B, MAML1, ATP11B, NSD2, NRBP1, KLF10, ZNF239, ZNF217, MASTL, TNFRSF21, SLC16A9, FBXO28, FOXP1, NREP, RTN1, GK5, MIER2, FBLN1,
RNF150, CREB3L2, TMEM245, BTF3L4, PHACTR2, NT5E, SMIM12, IL1RAP, TBC1D17, RPP14, EMG1, RSF1, ATXN1, AKAP9, CNOT7, HECTD1, POLE4, TRAPPC14, CLUH, TSC22D1, TOM1L1, BARX2, MFAP3L, ANKFY1, ARHGAP42,
TSPYL2, ZNF202, CEP192, THEM4, WDR37, PTDSS1, SASH1, ARHGAP12, CDC40, PURA, LUC7L2, SLC22A5, ANKRD50, RASSF2, CDC25A, HSPA8, ZBTB41, VLDLR, JPT1, ICMT, CNIH1, GATC, ABCG1, PXDN, STOM,
TMEM181, CLSTN1, STX12, COMMD7, TOMM70, EXOC8, ZNF148, CCDC137, GATD1, ZNF134, UBAP2L, LDLR, SERINC1, AKIRIN1, FOXN2, CCND2, HP1BP3, TANC1, MINDY2, IRAK2, PLOD2, ZCCHC24, PHACTR4, ATP13A3, IQSEC2,
RAB11FIP4, FCHO2, YIPF4, COX10, JOSD1, FAM8A1, LAMP2, AL121758.1, MBD5, ABLIM1, ATP6V0E1, AKAP11, MIGA2, SNX8, AP001273.2, DCUN1D3, KCNB1, ZNF468, TCF7L1, METTL3, TCEAL1, ZBTB5, IRF1, MTERF4, C2CD2,
ATG2A, TNFRSF11B, AHRR, ZNF696, BEND7, IRF2BP2, SPRED2, CMPK1, BMP6, BIRC5, ENDOD1, LIMD1, RPRD1B, RORA, CASP7, KLHL24, FHIP2B, PHTF2, RASL11B, EREG, PLSCR4, GOPC, RAB3B, DPP8, NRP2,
SNX12, ALDH1L2, CPD, AAK1, SOCS5, CRAMP1, COX20, FAM199X, SQSTM1, MAPRE1, ARF3, ARHGAP35, UBTD2, DUSP3, MFF, ZNF280B, LRP6, CDKN1A, MTCL2, RCCD1, RSL1D1, ITGB8, BDKRB2, ITGA11, SLC38A1,
SESN2, MAL2, ATXN3, ZNF473, MTUS1, RAB31, MARCHF5, KPNA2, ZKSCAN1, TUBB4A, YME1L1, ZNF443, DYNLT1, FAM120C, CACUL1, LAMP3, SLC10A7, HECA, MFN2, RRAGD, MSL1, TEAD1, AKAP1, MSMO1, FAM110C,
FRYL, QDPR, CELF1, PUDP, TP53INP1, COMMD6, ANKRD29, LUZP2, ZBTB33, NTN4, TAOK2, ANGEL2, CDK6, GLYR1, MED12L, TGFB1I1, GRHL1, MCCC2, UBXN2A, ZNF264, KIF23, OTX1, PRICKLE1, LARP1B, PBK,
THAP2, ARID4B, DUSP22, MKRN3, RAD23B, GNAI1, RAPGEF2, GIMAP5, HYCC1, STARD4, REV3L, FAM219B, ITGA2, TXLNA, ZMYND11, ZFP91, FBXW11, TMEM50A, USP46, CDKN2AIP, ARL1, ZNFX1, KIF13A, NFIB, HNRNPUL2-BSCL2,
RAB11A, WDTC1, PDIK1L, PTP4A1, BAZ1B, CROT, PANK3, CPNE1, SNX4, ELOA, DERL2, GIMAP8, STK35, JAKMIP1, SRSF7, CASP2, ZNF543, MLLT10, NNAT, PFKP, MAP3K1, ACBD3, CYB5R5, FXR1, HIF1A,
SOCS6, ASF1A, GATAD1, SCARA5, RC3H2, LPCAT2, TIPARP, KLHL28, CCDC3, JRK, ARHGAP18, TOPBP1, FBXO45, PRRX1, RAB22A, PRRG1, RNF149, MTF1, CMTM6, BTBD1, RSRP1, ARFGEF3, FBXL3, ST13, SNX9,
MRPL24, RGL1, SHANK2, MIER3, PGAP6, ENPP5, ATP6V0A2, CD46, HADHB, ASF1B, ABHD2, NF2, TMTC2, ARHGEF17, FAM3A, ATG2B, ZNF266, NPTXR, SRFBP1, KIF5A, METTL14, ARL8B, USP32, TBC1D13, BROX,
IFNAR1, TTYH3, PKIA, GTPBP4, DYNC1LI2, TRIB1, LGR4, EID2B, TRIM6, ZNF484, ERBB3, ALDH5A1, PTAR1, CAV1, MYO1C, SH3BP5, MKRN1, OTULIN, TMEM87B, SYK, SUZ12, UNC93B1, KCNJ8, SET, NPAT,
SPATA7, HELLS, MED17, JPT2, IPO8, FMNL2, TNFSF11, SFT2D1, CUL3, BRWD1, NUAK1, ZNF275, CCDC25, SACS, COX7A2L, SERTAD2, DEDD, TNRC18, FOXA1, LIMA1, RAB8B, NBL1, PSD, PPP3R1, RHOF,
DYNLT3, ITGA4, STAG1, RAD18, PROSER3, ITFG1, HMGN3, TMPPE, PPARA, LIMK1, ACTR10, ADAM19, ARMH3, TTLL11, PRKAB2, CAAP1, PLAG1, MTPN, BSCL2, FAM168B, CDH13, AKTIP, SCAMP5, CARD8, BCOR,
ALG6, LIN52, CCDC6, C6orf62, GPR12, C3orf52, PALS1, SYNJ2, FHIP2A, NR4A2, CYB5B, PGRMC1, RNF145, TMEM183A, NPHP3, PALM, ZBTB37, E2F7, CCP110, BCL2L2, SIRT3, ASH1L, STAT3, ASB1, ARHGEF18,
HNRNPUL1, VCPKMT, HSPA4L, PKD2, NR2F2, GALNT3, CDV3, NXPE3, SLC2A3, DNAJC9, ZNF721, GOLGA1, NDEL1, MAML2, CNOT4, DCLRE1B, PIP4P1, EFNB1, KIAA1143, ZNF12, WDR82, CBX1, SFT2D2, SMAD9, SPOPL,
SACM1L, HIP1R, SYNJ2BP, FKBP14, ZBTB47, TMEM50B, USP12, USF3, TSKU, MCL1, ERCC4, TWF1, UBE3C, ARPP19, EPAS1, CNOT6, ZNRF3, FOXJ2, GPR156, GRAMD1A, UBXN7, NCR3LG1, TMED10, NICN1, MAN1C1,
SFXN2, DGKE, VEZT, HSD17B11, TXNIP, OCRL, TRIM44, CHRNA2, PIAS2, ZBTB18, WDFY3, SRSF6, DDIAS, PRKACB, PIKFYVE, SOX4, ABRAXAS2, COL4A2, NUP43, APPBP2, IQGAP1, SVIL, MBNL3, CTDSPL, DCAF8,
MCAM, CUL1, PRR15, LPXN, GLE1, PLAGL2, DENND10, DENND5B, RBM25, CELSR2, MRPL17, TERF2IP, STK17B, MAB21L1, SNPH, MED13L, MPZL2, NAB1, STX17, TMEM138, SNX17, G3BP1, SIKE1, MBOAT2, SMAD5,
MAN1A1, PKD1, YOD1, NAGPA, PDLIM5, SOX12, ORAI1, SPTY2D1, LYSMD3, TMEM109, TTL, SEMA6D, TTC9, TRIP11, HMGB3, PDIA6, GBF1, NBEA, BCL2L11, FJX1, EMSY, ELOVL6, CCSER2, IKBIP, MYO19,
KLHL20, GIPC2, SDC1, PRXL2A, POGLUT3, TRAM2, GINM1, ILF3, APMAP, AP1S3, FOXRED2, GOLM2, SYNM, WDR26, CEP164, MAML3, VDR, ARHGAP5, HIPK2, MAP3K12, RND3, ABHD12, ACD, SWI5, ENPP4,
KLF11, LGALSL, FAM117A, SSU72, PPP1R21, DCAF7, HSD17B7, SMNDC1, MLLT1, PHF23, WDR18, BACH1, PPP2R2A, C9orf40, TFAP4, LDLRAP1, AL162417.1, THSD4, F2R, LARP4B, PROX1, VCP, NHLRC3, GLUD1, HAUS5,
CD44, FASTK, HK1, KLHL2, ADCY6, MAP3K3, CBX7, CMTR2, IPO7, TNKS2, TFAP2C, LAPTM4A, MAPK9, SOWAHC, AKR7A2, PDPN, AP5S1, GPR107, TBL1X, URGCP, ENTPD5, NBPF10, ANKRD13C, ADGRL2, ZFHX4,
SYT13, RASAL2, CEMIP, WDR36, TGOLN2, EPHA4, LIN7C, F3, SLTM, GNS, LONP2, ZNF717, PRKAA1, NR3C1, SENP1, RPL37, WIPF2, CDC42EP3, UBE2F-SCLY, METTL9, USF1, SAMTOR, WDR20, GABRA1, GAS1,
NTM, H2BC3, MARCHF8, WFS1, MBNL2, AGFG2, EEIG2, FKBP9, RBM47, CAMTA2, PTPN9, MRI1, NKX3-1, CSRNP3, FEZ2, HMGA2, BEND4, CUX1, TOB2, TGFBR2, RNH1, SLC16A14, AREL1, INTS6, MAPK8,
PGM2L1, DNASE2, SYAP1, SLC30A10, QKI, SSX2IP, ZFP36L2, NOL7, ADCY2, KMT5B, BNIP3L, FNDC3A, POGZ, KMT2A, TOPORS, ZNF367, PTCH1, SPARCL1, VAMP3, NR2C1, FBXL18, SKA2, PIGS, CAPN15, PTPRG,
ATP1B3, PRKAR2B, CHERP, ITGB3, PRNP, DSTYK, SKIDA1, TLR7, DIDO1, CANX, MYH10, TBC1D2, BUD23, RIT1, PTGFRN, FAM120A, KMT2B, NECTIN1, FZD4, GJA1, RPS6KA3, DENND2C, SATB2, PPM1L, CUL5,
GABARAP, CRK, PDK3, STC1, SCP2, MMD, SLC2A4RG, ELK3, RPL27A, CDK2, RBL1, CERS6, IER3IP1, ANK2, SHMT2, HPGD, AEN, SLC60A2, CYBRD1, STX6, SCN1A, IQSEC1, IGF2, SHTN1, DHX40,
XRRA1, USP31, MCC, OTUD1, PHF2, MAP3K7, KIAA1671, PAWR, MED9, NEDD4L, CCDC93, PDS5A, SH2B3, SLAIN1, MON2, AL603832.3, ARHGAP24, SLC39A6, ZNF512B, NUDT11, STK40, ELK4, ANKRD9, UBE2I, LEFTY1,
CEP170B, KPNA3, PCMTD1, SLC7A5, CRYAB, SNX16, PHYHIPL, SRSF2, ZDHHC17, DTWD2, SERPINE1, YTHDF3, ARHGAP29, ZNF417, SS18L1, XPR1, INTS14, REST, IRF8, KPNA1, LNX2, COQ7, SEC16A, APH1A, RPS6KA2,
SLC46A1, AMOTL1, GNPDA2, ZNF317, FITM2, COPS8, MPDU1, METAP1, PGP, OTUD7B, RORB, RDX, ZC3H14, PCDH11X, KIF3B, B4GALT3, ZNF697, UNKL, EEF2K, SOBP, AL135905.2, CASP8, TSC1, RTL8A, WAC,
APP, ARFGAP2, STK38, TSPAN9, CAPRIN1, SLC35E1, FBXL5, RRN3, CSDE1, TLNRD1, FOXF2, TMEM167A, DST, AP5B1, LUZP1, FMR1, OXR1, DAD1, BTG1, UNC5D, CDC42BPB, UBR5, CNOT6L, SOX11, CIT,
IGHMBP2, XPO6, SMOC1, FAM169A, ROCK2, MAPK1, REV1, S1PR1, ERCC6, IFNLR1, SYBU, SLC22A23, MRPL18, TSEN2, AC132217.2, RASGEF1A, KIF11, GDNF, SH3PXD2A, PDCD2, NUP205, RELL1, NPTX1, ORMDL3, EIF5A2,
GFAP, HNRNPUL2, GATAD2B, AP1G1, EIF4EBP2, ZBED6, FEM1B, USF2, FOXJ3, ZNF180, MRE11, MIMS1, CRTC2, SGTB, EZR, ARIH1, PDCD6-AHRR, ADAM9, CREB1, KBTBD2, SLC30A7, GAK, TAGAP, ST3GAL2, CPOX,
UBA52, BCL11B, MAPK6, FURIN, JCAD, POLR3H, RUBCN, DNAJC27, LHFPL2, MORF4L1, SMG1, TRERF1, ACSL4, GPR157, DYRK2, RPA2, MXD1, KDM2A, WASF3, CFL2, NPAS2, FAABTP, LAMTOR5, DDX3Y, COG5,
TIGAR, PDRG1, FAM177A1, NCAPG2, UBE2K, HELZ2, LATS2, NDUFAF3, DCP2, POPDC2, SLF2, HOOK3, ADGRA2, WDR1, SEMA7A, MAPRE3, MOSPD2, DHDDS, GIMAP1-GIMAP5, ZNF704, MMP14, CENPQ, CMTM3, ZFYVE9, EGLN3,
UGCG, HEY2, THAP1, IGF1R, HIF1AN, CHAF1A, TACC1, ZFYVE21, CMTM4, PLXNA1, MYB, LRPAP1, ZNF711, ZBTB20, FAM13A, UQCRC1, SLC40A1, RBM12B, ZFHX3, TLCD3A, KCTD20, GID8, TMEM25, UHMK1, MED28,
ALKBH5, RNASEL, NKIRAS1, PARD6B, COX7B, PRPF4, MLXIP, SRGAP1, GABPB1, CLOCK, NAV2, POLR3G, MDFIC, GID4, SLC46A3, PFN2, ARL6IP1, ETF1, LRPPRC, S100A4, HIPK3, CARHSP1, UCHL1, TLL1, GDAP1,
GLCE, LNPEP, SPARC, CREBZF, FAM168A, INHBB, MYBL1, NPM1, AMPD2, P2RX4, ZFPM2, VANGL1, CTSA, FGD4, SLC7A11, REEP3, IRF2, SNX5, FAM3C, TNRC6C, PTPN3, HPS5, PSD3, MALT1, NCOA7,
SLC25A44, KIAA0513, CAPN7, NCKAP5, SH3BGRL2, SH3GLB1, ACVRL1, TMOD3, BAG5, SAMD9L, MTHFR, CSNK1A1, KIF16B, GLUL, SRPX, ZNF626, ARHGAP31, GPR176, SLC6A11, ACADVL, E2F3, INPP5F, OSTM1, TMF1, BAMBI,
ARNT2, PDZD11, TSC22D2, ABCE1, FOXO3, PNKD, PNPLA3, LMAN1, MRTFB, DORIP1, SLC45A4, SLBP, NHSL3, CTDSP2, MINK1, CSRNP1, DLG5, SMARCC2, SCLY, KCTD10, NNT, SLC17A5, HMBOX1, INO80, PSMB2,
ALCAM, PHLPP2, PTPDC1, STC2, VMA12, TIMP3, ZNF385A, LCORL, SNIP1, PAK2, OLIG1, YWHAQ, GPR158, GAS7, MAP3K5, CNOT12, METTL4, MGA, ELAVL2, ECT2, LCOR, AC120057.2, CD320, SEC22C, RAPGEF5,
SOX5, VDAC1, ARL4A, NIN, VRK1, MIDN, AKT1, JAK1, IPO9, EIF4G2, ATP2B1, MAK16, RTL6, PCDHAC1, EEIG1, ATF5, AGO1, FRMPD4, RNF38, ARK2N, TCF4, SEMA4B, IMPDH1, DUSP2, SPRYD3,
MCM3, PURB, KLHL15, CAMK2N1, SLC33A1, MYT1L, MIS12, KLHL42, DGCR8, FANCM, SMCR8, TNRC6A, DENND11, TIMP2, PHC3, SYT16, TPRG1L, CTSB, KDM5B, MAP4K4, SSH2, MAP4, CALD1, SNTB2, SLC50A1,
PRKAR1A, CLIP4, SLC7A1, ANKRD17, TBC1D20, SAMD10, TMEM267, NAA50, STK4, BRMS1L, USP28, BAHD1, ST8SIA2, FRMD6, PAN3, NFYA, OSR2, HACD3, NETO2, CDK2AP2, NIPA1, PRRT3, MIGA1, FBXO10, SIRPA,
CEP55, CHST3, MED14, RAN, REEP5, MMP3, IP6K1, WASF2, ZKSCAN8, SOD2, HOXD8, PCDH11Y, GALNT4, FEM1C, PHF14, PIGK, ACADSB, TMEM43, TMEM64, AC104452.1, TUSC3, TMEM47, ANKMY2, GPR137B, KLF3,
ZC3H11A, CEP57, GPATCH8, PALM2AKAP2, KBTBD6, CNOT9, SLC35D1, MCM7, CHIC1, IRX4, SLC17A7, ZBTB43, COA5, PIK3C2A, ZNF260, CDC42SE2, ZBTB6, NCOA3, CLCN6, TVP23B, ACTL6A, NAA40, SIN3B, ACBD5, MBD2,
PANK2, ZC3H12C, DUS4L-BCAP29, BLCAP, TMEM131L, DKK1, NLGN2, TBX3, ZNF622, SLAIN2, MAP3K9, ITPRIPL2, COL2A1, SON, ACTR1B, PPP1R3B, DAB2, ZNF320, DDX6, PREX1, M6PR, LRRC58, POC1B-GALNT4, UBE2B, RPRD2,
AL031708.1, EXPH5, ZNF587, RICTOR, CAMK2N2, SFXN5, GSE1, RALGDS, ABCA1, ATXN1L, ERP29, MAPKAPK2, FNBP1L, GOLGA3, C1QTNF6, REPIN1, PLEKHA3, MOSMO, PIK3R1, N4BP1, PTPN4, RABGAP1, FZD6, CDC23, SGMS1,
PRMT5, CAPRIN2, MYLK, TRAPPC4, TMBIM6, GBP3, TAX1BP1, SYDE1, SLC25A12, TET2, ERBIN, ZNF724, IGF2R, MAP3K14, ZNF18, CSNK1G1, GCC2, SLC41A1, JUNB, PAM, SUSD6, IGF2BP1, GINS4, RPL17-C18orf32, CEMIP2,
CLCC1, RASD1, TTPAL, TUBB4B, CHRM3, WEE1, ARID4A, CD109, ZBTB38, SPATS2, POLK, MXI1, SETD5, AIMP2, TMT1A, DDHD1, CELF2, GNB5, CD69, RAB5C, PECAM1, CDS1, ESS2, ATAD2, SERP1,
FNIP1, FBXO21, BCL7A, PANX1, FMNL3, ETV1, EFCAB14, SRXN1, MAPK7, TRIR, PPP6R2, DNAJC5, UNK, KIF1B, MYCN, ZNF236, EIF1AD, TRIM8, BCCIP, NBEAL2, STYX, KCNJ6, CRIM1, CX3CL1, ATE1,
PDE4D, TBCEL, ZFYVE26, TSG101, SBNO1, LIN7B, SMYD2, TNFRSF10D, BBIP1, PTK2, CCS, TNFRSF10B, ZNF518A, NIBAN1, NXF1, ZBTB7A, CD99L2, RO60, DEF8, PRKCB, USP30, PPP3CA, TET3, NCAPD2, SEC23A,
KHK, EXOC4, RBBP6, GMEB1, VGLL3, MBNL1, KDM6B, SAR1B, ATG16L1, UBTF, ADAR, LARP4, SNX11, RNF128, SCAMP2, CR2, SLC5A3, ITPRID2, FKTN, GALK2, GRHL2, KIRREL1, CHML, MAP7, ADPRHL1,
PPP6C, CCDC71L, AL445685.3, E2F1, CRYBG3, PTEN, ARPP21, AC067968.1, CREB5, BTBD10, GAN, VEGFA, RUFY2, LCLAT1, SDC2, NR1D2, HECTD2, FRS2, TMOD2, KMT2E, SPART, POLE3, C6orf120, MDM4, SEMA3C,
SGSM2, CDCA7L, TMEM168, PDGFB, GCNT4, ZSCAN29, PPIG, SMOC2, ZSWIM4, PDPR, PKMYT1, CIPC, RPS6KA5, SPTBN1, PLCB1, PDCD4, PEAR1, ZRANB1, H1-0, EHD4, POU2F1, KIF1A, RFX3, TMEM200C, ZBTB34,
SLC25A39, ZNHIT6, SRCIN1, XPO7, CITED2, MYNN, LTAP1, CHD9, TNFAIP1, KAT6A, SEPTIN2, NABP1, SLC2A13, APPL1, AHNAK, KLHDC10, ITCH, NCEH1, RAB6A, IPO5, ABHD3, FGFR1, PRRG4, DUT, GAB1,
PRSS23, CRKL, TEX2, PPP4R2, ARMC8, TNPO1, CDC37L1, ADARB1, DDOST, ATF7, BNIP2, LYPD6, TADA2B, E2F2, ASB6, DIS3, APCDD1, ATMIN, NFAT5, CHRM2, FYCO1, MAP1B, MOB1B, ZXDB, RAI14,
MRPS16, SUGP2, HABP4, TENT5C, UBE2J1, RGS2, TMEM170B, EDA2R, CMKLR1, LTBP2, ABL2, KMT2C, SETD7, VPS13C, FZD3, XRN1, IRF9, PSIP1, NFIA, SLC24A3, NAGK, CIP2A, HNRNPH2, HTD2, SCML2,
XPNPEP3, DNAJB9, LRIG1, TCAIM, TMEM9B, ZNF230, RETREG3, AQP1, STK11, EPHA7, BECN1, CARNMT1, FICD, PGM5, TCIM, GPR137C, RB1, MEX3B, UBN1, SUDS3, MLLT6, BMPR2, F2RL1, RAB11FIP5, CHD2,
ST3GAL1, AVL9, C18orf32, VPS50, GADD45B, ANKRD54, HIVEP2, AHCTF1, WDR33, PPP4R1, SNRK, RORC, ARMC5, CXCL6, TNFSF10, STMP1, DEK, RIC8A, SLC29A2, GPAM, PBRM1, PTPRD, EPC2, LAMP1, RBL2,
MSANTD4, EGFR, PRR14L, HOXB3, USP24, ZNF532, BACE1, EPDR1, FAM222B, RNMT, HBP1, BHLHE41, PFKFB3, PPP1R15B, BRF1, LEFTY2, ERGIC1, PARP1, FNDC3B, MTDH, ETNK1, MME, ADORA2B, SELENOI, SRPRB,
SAP30BP, CFLAR, PTPRT, TMEM127, CSTB, TMEM123, KLHL12, SLC25A36, CRY2, TUSC2, GLO1, CYB5R3, RBBP7, TIGD5, USP3, CYREN, ERO1B, SRRT, UBC, EIF4B, NEO1, VPS13A, PAPOLA, SHCBP1, HYCC2,
SPTLC2, MAP3K2, MEF2A, UGT8, SOS1, ARID5B, RAB5B, UBE2Q2, VPS35, U2SURP, RNF6, SLAMF6, SFMBT1, GOLM1, LTV1, RDH11, CDKN2B, TLCD4, RBSN, POLQ, PPP1R9B, ABHD10, MGAT4A, TAOK1, GALNT17,
SLC2A4, RELA, CNNM3, ZDHHC1, BMAL2, ZNF800, SUN1, MARCHF7, CUX2, ZNF827, RBFOX1, GIGYF1, MMP2, AEBP2, PLPP3, MIOS, GNB4, TRPS1, CAMK2D, PON2, C5orf24, CETN3, ESRP1, TPPP, IRGQ,
DPYSL2, PEX5L, SEC23IP, CBFB, R3HDM1, HAUS8, PIP4K2A, OGA, ULK1, LPGAT1, YES1, EIF2S1, CCSAP, CXCL8, TBC1D9, MSTO1, LRRC57, TUFM, YWHAZ, MYSM1, MAT2B, STARD7, SPATA2, QNG1, TXNDC9,
ARL13B, XRCC2, UEVLD, ABI2, CALCOCO2, AZGP1, TOLLIP, G3BP2, STXBP1, RPL13A, POFUT1, SMAD7, GMFB, ZNF627, CCND1, EPHA2, TET1, GNG12, ZNF284, SP1, DMRTA2, OGT, TRIM37, ATL3, RAB35,
INO80D, VHL, CCNG2, ASAP2, MVK, RAB23, USP53, HAPSTR1, GINS1, DSP, LDLRAD3, FILIP1L, SRSF12, UBQLN4, RHOC, DDX20, MKLN1, ZNF746, PEAK1, BNC2, PKN2, H2AZ2, TNFRSF19, ALPP, HSPA13,
PAFAH1B1, DCTN4, KIT, DAZAP2, RGMB, ARHGEF3, RASA2, KIF3C, CEP350, NUFIP2, SAMD8, ADIPOR2, MID1, NFATC2IP, CEBPZOS, GOLGB1, RNF169, SLK, THBS1, BCL6, PBX3, YTHDF2, CADM2, URI1, GRIN2A,
SIK1, KDM1B, TMEM9, SMAD6, IGDCC3, UBR3, CEP170, CHURC1, NUP62, SPRY4, PPP6R3, TMEM100, CLIC4, SHOC2, GP2, KEAP1, TRAPPC10, MRPS25, ZBTB4, RGP1, MEGF9, DCBLD2, BTG3, FBXO11, CDCA8,
PIGA, MKNK2, SECISBP2L, SYNE2, NECAP1, IGFBP4, RAB8A, RPN1, ESR1, CAND1, LETMD1, GEN1, RSBN1, DNM1L, ADRB1, CAMSAP2, ITPR1, TES, NEDD4, TNRC6B, ATP6V1D, BAZ2A, ZNF326, ZXDA, MYO9A,
FRMD4A, DCUN1D1, DFFA, WDFY2, RCAN3, ASAP1, ZNF106, GUCY1A2, SLC35F5, TMCC1, GRK3, PXYLP1, PI4K2A, CHMP3, EFNB2, FOXQ1, NR4A3, GOLGA7, GMCL1, KIAA1191, MNT, ZNF805, LRATD2, IFNAR2, PHF6,
CCNJ, CDC50A, AKAP5, ZFX, ZNF2, GIGYF2, RETREG2, MFAP5, ATG101, SLC6A8, RABEP1, PPP1R26, SGK3, RUNDC1, AP2B1, POLD3, LSM14B, RCAN1, RAB12, BTN3A1, FAM13B, GPR180, DTX3L, ALDH1A3, SLC4A7,
CALU, LAMC1, CD164, ATM, DLG3, TMEM121B, NUP58, SYT1, PIGM, FAF2, UBN2, RAB10, EIF2AK2, SRPK1, MRPL43, SUCO, STX3, ZDHHC9, PGAP1, ZNF791, TRIOBP, RBAK, DCUN1D4, PPP4R3B, PTP4A2,
NAA30, EZH1, PSME4, DDX56, AC093884.1, ZNF799, XRCC6, IPCEF1, CEP120, RBBP9, PHF1, TRIM22, CIB2, CEP97, GHITM, EFR3A, PKNOX1, PLXNA2, RAP2C, TBL1XR1, DDX3X, GPBP1, SLC67A2, TRIM71, ANKIB1,
ZNF597, USP6NL, GNPTAB, PPP1R16B, EZH2, DDX5, CPEB2, CREBRF, DDI2, MAP3K20, ANKRD52
